vacuolar morphology: normal
Candida albicans SC5314, Candida Genome Database phenotype annotations

The size, shape, or appearance of the vacuole.

Genes whose perturbation gives this phenotype (2):
- BUD5 (Ras family guanine nucleotide exchange factor): null, homozygous diploid, classical genetics PMID:33051364
- RSR1 (Ras family GTPase): overexpression, homozygous diploid, classical genetics, rescues the null mutant for fragmented vacuoles PMID:33051364
